# ZFP82 (ZFP82 zinc finger protein)

Organism: Homo sapiens
Source: ChEA3, GTEx co-expression library
Content: the 300 genes whose expression follows the factor's most closely across GTEx samples

Co-expressed genes (300):
ZNF470, ZFP37, GNPDA2, PSIP1, ZNF286A, ZNF461, ZNF582-DT, PGBD1, ZNF285, ZSCAN26, FAM218A, ZNF286B, ZNF583, ZNF221, CFL1P1, ZNF582, ZNF568, USP51, PRELID3A, HNRNPA1L2, ZFP30, ZIK1, BOLA3-DT, ZNF542P, TRAF3IP2-AS1,
ZNF484, SLC35B4, ZNF260, ZNF14, ZNF790-AS1, ATF2, EID2B, ZNF781, ZNF549, ZNF225, ZNF566, BBS7, RGS17, TSPYL3, GPALPP1, KIAA1586, ZNF501, ZFP69, ZBED8, OBI1, ZFP90, ZNF585B, THAP10, ZNF329, RREB1,
MATR3, TSLIG3B, SKA2, PHAX, YEATS2, ZNF585A, ZNF420, MSANTD4, KHDC1, DNAJC8, MBD5, ZNF835, ZNF785, IFIT5, BAZ1B, ZNF235, CEP170, RUNX1T1, ZNF132, HDX, ZNF382, F11R, ZNF547, ZNF391, ZNF175,
STAM-DT, TYW3, KBTBD6, SPIN3, ZNF283, ZNF660, ZNF454, ZNF625, NUDT21, KLHL9, ZSCAN23, ZMAT3, ZNF30, ZFP69B, ZNF614, VAMP8, AKAP11, DNM1L, POLR3F, ZBTB41, NF1, PAXIP1-AS2, ZNF227, MBLAC2, ZNF790,
EIF2AK2, ZBTB12, GNB5, ZC3H12B, RFXAP, NAV3, BICD1, NCBP2, CFAP418, ZNF527, CHIC1, ZNF510, ARL14EP, ZNF404, ZNF626, MAP9, KRABD4, SCRN1, PUS7L, ANP32E, KIAA1614, TMEM126B, ZSCAN12, CNRIP1, TCEAL8,
ATG12, ARB2A, MICU3, CRB3, MTBP, EID1, TAOK3, FAM66C, TMCC1-DT, PRR3, SOCS5, SPOCK1, DNM2, KCTD6, ESRP2, SH2D3A, IPO9, ZNF112, GOPC, ZNF519, TMSB15B, YAE1, ZNF528, ZCCHC18, ZFP28,
ARL6, NLGN1, MINDY2, GSPT2, CDK14, B4GALT6, TERF1, TMEM240, TRPC1, ARL3, ZBTB7B, ZNF337, SCAMP2, LRRC40, LINC02693, UBAC2, LINC02449, LIN52, TTLL1, METTL6, SOX12, ARMC1, NUCKS1, ZDHHC17, SSB,
PIM3, PCNP, USP27X-DT, CLIP3, SALL2, DUSP12, USP33, HSPA13, SMIM8, THYN1, ZFP1, CBLC, HPF1, RIMOC1, GPRASP3, MAP3K12, ZNF569, ZNF37A, SP2-AS1, PCDHGB2, C2CD5, ZSCAN20, ZNF576, SEMA4F, HACE1,
NAT14, SPIN2B, ESRP1, ZNF177, ZNF214, BEND6, LSR, NKAPD1, TAS2R14, CADM3, MAPK13, GPR180, GLMN, NLGN2, RCOR2, ZNF665, SLC6A15, ACTR6, NSD3, CEP290, MOSMO, CNTNAP1, EXTL2, ZNF248, UBE2I,
FERRY3, NAPRT, TIGD7, NUDT17, PURG, ZNF354C, INPP4A, ZNF738, ZKSCAN7, ZFP2, SPIN2A, KDM7A, RNF215, TRIM23, DTX3, CEP120, TMBIM1, FAM66B, KCND2, CROCCP3, ZNF804A, SUGT1, ZNF529-AS1, RBFOX2, CHP1,
MTMR9, MYO5B, TMEM134, CAMSAP2, GARNL3, SPINT1, ZFR, GPR176, RBM4B, TAS2R4, KIDINS220, ZEB1-AS1, KDF1, ZNF540, ZNF594, WAC, GPR173, DROSHA, SACK1F, TRIO, APBB1, MAGI2-AS3, TOGARAM1, CYP2U1, TAF1A,
DUS1L, PPP5D1P, DFFB, ZMYM4, LRRC74BNL, ICA1L, C11orf68, PINLYP, NBEA, BBS10, OVOL2, BCAS4, GGT6, CERS5, C12orf43, ARL10, RTL5, MAP1B, EEF1AKMT1, TRIM46, CDH1, CEP97, GPR19, CBX1, ZNF674
